VEXAS syndrome
Rattus norvegicus, Rat Genome Database disease ontology annotations

A syndrome that is characterized by blood clots in veins, recurrent fevers, pulmonary abnormalities and vacuoles in myeloid cells and that has material basis in mutation in the UBA1 gene on chromosome Xp11.

Identifier: DOID:0080828
Synonyms: vacuoles, E1 enzyme, X-linked, autoinflammatory and somatic syndrome; VEXAS
Parent terms: is a X-linked monogenic disease; is a syndrome; is a autoimmune disease
Evidence codes: ISO sequence orthology

Genes annotated directly (1):
- Uba1 (ubiquitin-like modifier activating enzyme 1): ISO from OMIM; ISO from ClinVar PMID:16199547
